Organism: Homo sapiens
Source: Human Phenotype Ontology gene annotations

Genes with this phenotype in their diseases (21):
- CASP10 (caspase 10): Autoimmune lymphoproliferative syndrome (ORPHA:3261, frequent); autoimmune lymphoproliferative syndrome type 2A (OMIM:603909)
- CIITA (class II major histocompatibility complex transactivator): Immunodeficiency by defective expression of MHC class II (ORPHA:572, occasional)
- CTLA4 (cytotoxic T-lymphocyte associated protein 4): Autoimmune lymphoproliferative syndrome due to CTLA4 haploinsuffiency (ORPHA:436159, occasional)
- DOCK11 (dedicator of cytokinesis 11): autoinflammatory disease, multisystem, with immune dysregulation, X-linked (OMIM:301109, 1/8)
- FAS (Fas cell surface death receptor): Autoimmune lymphoproliferative syndrome (ORPHA:3261, frequent); autoimmune lymphoproliferative syndrome type 1 (OMIM:601859)
- FASLG (Fas ligand): Autoimmune lymphoproliferative syndrome (ORPHA:3261, frequent); autoimmune lymphoproliferative syndrome type 1 (OMIM:601859)
- FCGR3B (Fc gamma receptor IIIb): Neonatal alloimmune neutropenia (ORPHA:464370, very frequent)
- FOXP3 (forkhead box P3): Immune dysregulation-polyendocrinopathy-enteropathy-X-linked syndrome (ORPHA:37042, occasional)
- ICOS (inducible T cell costimulator): immunodeficiency, common variable, 1 (OMIM:607594, occasional)
- ITCH (itchy E3 ubiquitin protein ligase): Syndromic multisystem autoimmune disease due to Itch deficiency (ORPHA:228426, occasional)
- PGM3 (phosphoglucomutase 3): PGM3-CDG (ORPHA:443811, occasional)
- PIK3CG (phosphatidylinositol-4,5-bisphosphate 3-kinase catalytic subunit gamma): immunodeficiency 97 with autoinflammation (OMIM:619802, 1/1)
- PNP (purine nucleoside phosphorylase): purine nucleoside phosphorylase deficiency (OMIM:613179)
- RAG1 (recombination activating 1): Atypical/leaky severe combined immunodeficiency due to partial RAG defect (ORPHA:231154, frequent); Alpha/Beta T-Cell Lymphopenia with Gamma/Delta T-Cell Expansion, Severe Cytomegalovirus Infection, and Autoimmunity (OMIM:609889, 1/4)
- RFX5 (regulatory factor X5): Immunodeficiency by defective expression of MHC class II (ORPHA:572, occasional)
- RFXANK (regulatory factor X associated ankyrin containing protein): Immunodeficiency by defective expression of MHC class II (ORPHA:572, occasional)
- RFXAP (regulatory factor X associated protein): Immunodeficiency by defective expression of MHC class II (ORPHA:572, occasional)
- SASH3 (SAM and SH3 domain containing 3): immunodeficiency 102 (OMIM:301082, 3/4)
- STAT1 (signal transducer and activator of transcription 1): STAT1-related autoimmune enteropathy and endocrinopathy-susceptibility to chronic infections syndrome (ORPHA:391487, occasional)
- STAT3 (signal transducer and activator of transcription 3): STAT3-related early-onset multisystem autoimmune disease (OMIM:615952, 6/13)
- TPP2 (tripeptidyl peptidase 2): immunodeficiency 78 with autoimmunity and developmental delay (OMIM:619220, 3/4)

Phenotype: Autoimmune neutropenia
Abnormal decrease of the absolute number of neutrophils in the blood, per microlitre, compared to a reference range for a given sex and age-group, accompanied by the detection of anti-neutrophil antibodies.
Identifier: HP:0001904
Synonyms: Neutropenia in presence of anti-neutropil antibodies
Parent terms: is a Decreased total neutrophil count; is a Autoimmune cytopenia
